Gene set: PMC2262896__F4
Species: Homo sapiens
Database: Harmonizome dataset PFOCR Pathway Figure Associations 2023
Description: TCR signaling pathway (Pathway Figure Optical Character Recognition, )
Study: PMC2262896
Link: https://pfocr.wikipathways.org/figures/PMC2262896__F4.html
Set type: pathway

Genes (15):
- FYN (FYN proto-oncogene, Src family tyrosine kinase)
- SHB (SH2 domain containing adaptor protein B)
- CSK (C-terminal Src kinase)
- CD28 (CD28 molecule)
- CRP (C-reactive protein)
- CBL (Cbl proto-oncogene)
- TEC (tec protein tyrosine kinase)
- CRB2 (crumbs cell polarity complex component 2)
- ELK1 (ETS transcription factor ELK1)
- CTLA4 (cytotoxic T-lymphocyte associated protein 4)
- NEK2 (NIMA related kinase 2)
- LCK (LCK proto-oncogene, Src family tyrosine kinase)
- ITK (IL2 inducible T cell kinase)
- LAT (linker for activation of T cells)
- NEK1 (NIMA related kinase 1)
